# regulation of primary metabolic process (part 2 of 2)

Organism: Homo sapiens
Source: Harmonizome dataset GO Biological Process Annotations 2015
Set type: biological process

Any process that modulates the frequency, rate or extent of the chemical reactions and pathways within a cell or an organism involving those compounds formed as a part of the normal anabolic and catabolic processes. These processes take place in most, if not all, cells of the organism. (Gene Ontology, GO_0080090)

Genes, continued:
NOCT, NOD1, NOD2, NODAL, NOG, NOL11, NOL3, NONO, NOS1, NOS1AP, NOS2, NOS3, NOSTRIN, NOTCH1, NOTCH2, NOTCH3, NOTCH4, NOTO, NOVA1, NOVA2, NOX4, NPAS1, NPAS2, NPAS3, NPAS4,
NPAT, NPC2, NPFFR2, NPM1, NPM2, NPNT, NPPC, NPR1, NPR3, NPTN, NPY2R, NQO1, NR0B1, NR0B2, NR1D1, NR1D2, NR1H2, NR1H3, NR1H4, NR1I2, NR1I3, NR2C1, NR2C2, NR2E1, NR2E3,
NR2F1, NR2F2, NR2F6, NR3C1, NR3C2, NR4A1, NR4A2, NR4A3, NR5A1, NR5A2, NR6A1, NRARP, NRAS, NRBF2, NRDC, NRF1, NRG1, NRG3, NRIP1, NRIP2, NRK, NRL, NRP1, NSD1, NSD2,
NSD3, NSF, NSMCE2, NSMCE3, NSMF, NSRP1, NSUN4, NTF3, NTRK1, NTRK2, NTRK3, NUB1, NUCLEOLIN, NUDT16, NUFIP1, NUP62, NUPR1, NXN, OAS3, OAZ1, OAZ2, OAZ3, OBI1, ODC1, OGA,
OGFOD1, OGG1, OGT, OLFM1, OLIG1, OLIG2, OLIG3, ONECUT1, ONECUT2, ONECUT3, OPA3, OPHN1, OPRD1, OPRM1, OPRPN, OR7D2, ORC1, ORC2, ORMDL1, ORMDL2, OSBPL7, OSM, OSR1, OSR2, OSTN,
OTP, OTUB1, OTUD7B, OTULIN, OTX1, OTX2, OVOL1, OVOL2, OVOL3, OXER1, P2RX1, P2RX7, P2RY1, P2RY11, P2RY13, P3H1, PA2G4, PABPC1, PABPN1, PACSIN3, PADI2, PADI4, PADI6, PAF1, PAIP1,
PAIP2, PAIP2B, PAK1, PAK2, PAK3, PAK6, PALM, PAOX, PAPLN, PAQR3, PARD3, PARK7, PARL, PARM1, PARP1, PARP10, PARP14, PARP15, PARP16, PARP3, PARPBP, PASK, PATL2, PATZ1, PAWR,
PAX1, PAX2, PAX3, PAX4, PAX5, PAX6, PAX7, PAX8, PAX9, PAXBP1, PAXIP1, PBK, PBLD, PBRM1, PBX1, PBX2, PBX3, PBX4, PBXIP1, PCBD1, PCBD2, PCGF1, PCGF2, PCGF3, PCGF5,
PCGF6, PCID2, PCNA, PCOLCE, PCOLCE2, PCSK1N, PCSK9, PDCD10, PDCD2, PDCD4, PDCD5, PDCD6, PDCL, PDCL3, PDE1B, PDE2A, PDE3B, PDE4D, PDE5A, PDE6G, PDE6H, PDE8A, PDE8B, PDGFA, PDGFB,
PDGFC, PDGFD, PDGFRA, PDGFRB, PDHA1, PDHB, PDHX, PDIA5, PDIA6, PDK1, PDK2, PDK3, PDK4, PDLIM1, PDP1, PDP2, PDPK1, PDPR, PDS5A, PDX1, PEBP1, PEG3, PELI1, PELI2, PELI3,
PELP1, PER1, PER2, PER3, PERM1, PERP, PEX14, PEX2, PF4, PFDN1, PFDN5, PFKFB1, PFKFB2, PFN1, PFN2, PGAM1, PGBD1, PGR, PHB1, PHB2, PHF1, PHF10, PHF11, PHF12, PHF14,
PHF19, PHF2, PHF20, PHF21A, PHF5A, PHF6, PHF8, PHIP, PHKG2, PHLDA2, PHOX2A, PHOX2B, PHTF1, PHTF2, PI15, PI16, PI3, PIAS1, PIAS2, PIAS3, PIAS4, PICALM, PID1, PIDD1, PIF1,
PIK3CA, PIK3CB, PIK3CG, PIK3IP1, PIK3R1, PIK3R2, PIK3R3, PIK3R5, PIK3R6, PILRB, PIM1, PIM2, PIN1, PINK1, PINX1, PIR, PITX1, PITX2, PITX3, PIWIL1, PIWIL2, PIWIL3, PIWIL4, PKD1, PKD2,
PKHD1, PKIA, PKIB, PKIG, PKMYT1, PKN1, PKN2, PKNOX1, PKNOX2, PLA2G10, PLA2G1B, PLA2G6, PLAC8, PLAG1, PLAGL1, PLAGL2, PLAT, PLAUR, PLCB1, PLCE1, PLCG1, PLCL1, PLCL2, PLEK, PLGRKT,
PLIN5, PLK1, PLK2, PLK3, PLPP1, PLPP3, PLRG1, PLSCR1, PLXNB2, PMAIP1, PMEPA1, PML, PNKD, PNN, PNPLA2, PNPT1, PNRC1, PNRC2, POFUT1, POGK, POLA1, POLDIP3, POLH, POLQ, POLR2A,
POLR2B, POLR2C, POLR2D, POLR2E, POLR2F, POLR2G, POLR2H, POLR2I, POLR2J, POLR2K, POLR2L, POLR3C, POLR3F, POLR3G, POMC, PON1, POR, POT1, POU1F1, POU2AF1, POU2F1, POU2F2, POU2F3, POU3F1, POU3F2,
POU3F3, POU3F4, POU4F1, POU4F2, POU4F3, POU5F1, POU5F1B, POU5F2, POU6F1, POU6F2, PPARA, PPARD, PPARG, PPARGC1A, PPARGC1B, PPEF2, PPIB, PPID, PPIE, PPIF, PPIL4, PPM1A, PPM1E, PPM1F, PPP1CA,
PPP1CB, PPP1R12A, PPP1R13L, PPP1R15A, PPP1R16B, PPP1R1A, PPP1R1B, PPP1R1C, PPP1R3B, PPP1R3D, PPP1R3F, PPP1R3G, PPP1R7, PPP1R8, PPP1R9B, PPP2CA, PPP2R1A, PPP2R3C, PPP2R5A, PPP2R5B, PPP3CA, PPP3CB, PPP3R1, PPP4C, PPP4R2,
PPP4R3A, PPP4R3B, PPRC1, PQBP1, PRAME, PRAMEF1, PRAMEF15, PRAMEF16, PRAMEF17, PRAMEF2, PRAMEF22, PRAMEF6, PRDM1, PRDM10, PRDM12, PRDM13, PRDM14, PRDM15, PRDM16, PRDM2, PRDM4, PRDM5, PRDM6, PRDM7, PRDM8,
PRDM9, PRDX3, PRDX5, PREB, PRELID1, PRG3, PRG4, PRICKLE1, PRKAA1, PRKAA2, PRKAB1, PRKAB2, PRKACA, PRKACB, PRKACG, PRKAG1, PRKAG2, PRKAR1A, PRKAR1B, PRKAR2A, PRKAR2B, PRKCA, PRKCB, PRKCD, PRKCE,
PRKCG, PRKCH, PRKCI, PRKCQ, PRKCZ, PRKD1, PRKD2, PRKDC, PRKN, PRKRIP1, PRLR, PRMT1, PRMT2, PRMT3, PRMT5, PRMT6, PRMT7, PRMT8, PRNP, PROK1, PROK2, PROM2, PROP1, PROS1, PROX1,
PROX2, PRPF19, PRPF6, PRR13, PRR16, PRR5, PRR5L, PRRX1, PRRX2, PSAP, PSEN1, PSEN2, PSIP1, PSMA1, PSMA2, PSMA3, PSMA4, PSMA5, PSMA6, PSMA7, PSMA8, PSMB1, PSMB10, PSMB11, PSMB2,
PSMB3, PSMB4, PSMB5, PSMB6, PSMB7, PSMB8, PSMB9, PSMC1, PSMC2, PSMC3, PSMC3IP, PSMC4, PSMC5, PSMC6, PSMD1, PSMD10, PSMD11, PSMD12, PSMD13, PSMD14, PSMD2, PSMD3, PSMD4, PSMD5, PSMD6,
PSMD7, PSMD8, PSMD9, PSME1, PSME2, PSME3, PSME4, PSMF1, PSMG2, PSPC1, PSRC1, PSTK, PTBP1, PTBP2, PTBP3, PTCD2, PTCD3, PTCH1, PTEN, PTF1A, PTGES2, PTGIR, PTGIS, PTGS2, PTH,
PTH1R, PTHLH, PTK2, PTK2B, PTK6, PTOV1, PTPA, PTPN1, PTPN11, PTPN14, PTPN2, PTPN3, PTPN6, PTPRC, PTPRJ, PTPRK, PTTG1, PTX3, PUF60, PUM1, PUM2, PUM3, PURA, PURB, PUS1,
PXN, PXYLP1, PYCARD, PYDC1, PYGO1, PYGO2, PYM1, QKI, R3HDML, RAB1A, RAB1B, RAB23, RAB7A, RAB7B, RABGEF1, RAC1, RACK1, RAD17, RAD18, RAD21, RAD23A, RAD23B, RAD50, RAD51, RAD51AP1,
RAD52, RAD54L2, RAF1, RAG1, RAI1, RALB, RALGAPA1, RAMP1, RAMP2, RAMP3, RAN, RANBP2, RAP1A, RAP2A, RAP2B, RAP2C, RAPGEF1, RAPGEF2, RAPGEF3, RAPGEF4, RARA, RARB, RARG, RARRES2, RASA1,
RASD1, RASD2, RASGRP1, RASL11A, RASSF5, RAX, RAX2, RB1, RB1CC1, RBBP4, RBBP5, RBBP7, RBBP8, RBCK1, RBFOX1, RBFOX2, RBFOX3, RBL1, RBL2, RBM11, RBM15, RBM15B, RBM20, RBM22, RBM25,
RBM3, RBM38, RBM39, RBM4, RBM42, RBM4B, RBM5, RBM8A, RBMS3, RBMX, RBMXL1, RBMY1A1, RBPJ, RBPJL, RBPMS, RBX1, RCAN1, RCBTB1, RCHY1, RCOR1, RCOR2, RCOR3, RCVRN, RECK, RECQL5,
REL, RELA, RELB, RELN, RENBP, RERE, REST, RET, REXO4, RFC1, RFFL, RFX1, RFX2, RFX3, RFX4, RFX5, RFX6, RFX7, RFX8, RFXANK, RFXAP, RGCC, RGMA, RGMB, RGP1,
RGS14, RGS2, RGS3, RGS4, RHBDD1, RHBDD3, RHBDF1, RHEBL1, RHOG, RHOH, RHOQ, RHOXF1, RHOXF2, RHOXF2B, RIC1, RICTOR, RIDA, RIGI, RING1, RIOX1, RIOX2, RIPK1, RIPK2, RIPK3, RIPPLY1,
RIPPLY3, RITA1, RLF, RLIM, RLN2, RNASEL, RNF10, RNF111, RNF128, RNF139, RNF14, RNF141, RNF168, RNF169, RNF180, RNF187, RNF2, RNF20, RNF25, RNF31, RNF34, RNF4, RNF40, RNF41, RNF6,
RNF8, RNPS1, ROBO1, ROPN1L, ROR2, RORA, RORC, RPA2, RPAP2, RPL13A, RPL38, RPL6, RPRD1A, RPRD1B, RPS13, RPS14, RPS27A, RPS27L, RPS3, RPS4X, RPS5, RPS6KA1, RPS6KA2, RPS6KA3, RPS6KA4,
RPS6KA5, RPS6KA6, RPS6KB1, RPS6KB2, RPS9, RPTOR, RREB1, RRM2, RRN3, RRP8, RSF1, RSPO1, RTEL1, RTF1, RTRAF, RUNDC3A, RUNX1, RUNX1T1, RUNX2, RUNX3, RUVBL1, RUVBL2, RWDD3, RXFP2, RXRA,
RXRB, RXRG, RYBP, RYR2, S100A1, S100A11, S100A12, S100A8, S100A9, S1PR1, S1PR2, SAA1, SACK1G, SAFB, SAFB2, SALL1, SALL2, SALL3, SALL4, SAMD11, SAMD4A, SAMD4B, SAMD8, SAMD9L, SAMSN1,
SAP130, SAP18, SAP25, SAP30, SAP30BP, SAP30L, SARNP, SART3, SASH1, SATB1, SATB2, SBK2, SBNO1, SBNO2, SCAI, SCAND1, SCAND3, SCAP, SCARB1, SCGB1A1, SCMH1, SCML1, SCML2, SCML4, SCRT1,
SCRT2, SCX, SCYL1, SDC4, SDHAF3, SEC14L2, SEC22B, SEC24A, SEC31A, SECISBP2, SELENOS, SELENOT, SEMA4D, SEMA7A, SENP1, SENP2, SEPSECS, SEPTIN4, SERP1, SERPINA1, SERPINA10, SERPINA11, SERPINA12, SERPINA3, SERPINA4,
SERPINA5, SERPINA6, SERPINA7, SERPINA9, SERPINB1, SERPINB10, SERPINB11, SERPINB12, SERPINB13, SERPINB2, SERPINB3, SERPINB4, SERPINB5, SERPINB6, SERPINB7, SERPINB8, SERPINB9, SERPINC1, SERPIND1, SERPINE1, SERPINE2, SERPINE3, SERPINF1, SERPINF2, SERPING1,
SERPINH1, SERPINI1, SERPINI2, SERTAD1, SERTAD2, SERTAD3, SESN2, SET, SETD1A, SETD1B, SETD2, SETD3, SETD6, SETD7, SETDB1, SETDB2, SETMAR, SETSIP, SETX, SF1, SF3A1, SF3B3, SF3B4, SFMBT1, SFMBT2,
SFN, SFPQ, SFRP1, SFRP2, SFRP4, SFRP5, SFSWAP, SFTPD, SGF29, SGK1, SH2B1, SH3BP5, SH3D19, SH3RF1, SHC1, SHC2, SHH, SHOX, SHOX2, SHQ1, SIAH2, SIGIRR, SIM1, SIM2, SIN3A,
SIN3B, SIRT1, SIRT2, SIRT4, SIRT5, SIRT6, SIRT7, SIX1, SIX2, SIX3, SIX4, SIX5, SIX6, SKAP1, SKI, SKIC8, SKIL, SKOR1, SKOR2, SKP1, SLA2, SLC11A1, SLC25A23, SLC25A33, SLC26A3,
SLC27A1, SLC2A4RG, SLC30A9, SLC35B4, SLC39A5, SLC40A1, SLC51B, SLC6A3, SLC9A1, SLIRP, SLIT2, SLPI, SLTM, SMAD1, SMAD2, SMAD3, SMAD4, SMAD5, SMAD6, SMAD7, SMAD9, SMARCA1, SMARCA2, SMARCA4, SMARCA5,
SMARCAD1, SMARCAL1, SMARCB1, SMARCC1, SMARCC2, SMARCD1, SMARCD2, SMARCD3, SMARCE1, SMC1A, SMC3, SMC5, SMG8, SMO, SMPD1, SMURF1, SMURF2, SMYD1, SMYD2, SMYD3, SNAI1, SNAI2, SNAI3, SNAPC1, SNAPC2,
SNAPC3, SNAPC4, SNAPC5, SNCA, SND1, SNF8, SNIP1, SNRNP70, SNTA1, SNW1, SNX1, SNX12, SNX25, SNX3, SNX33, SNX6, SNX9, SOAT1, SOCS1, SOCS2, SOCS3, SOCS4, SOCS5, SOCS6, SOCS7,
SOD1, SOD2, SOHLH1, SON, SORBS1, SORBS3, SORL1, SOST, SOX1, SOX10, SOX11, SOX12, SOX13, SOX14, SOX15, SOX17, SOX18, SOX2, SOX21, SOX3, SOX30, SOX4, SOX5, SOX6, SOX7,
SOX8, SOX9, SP1, SP100, SP110, SP140, SP140L, SP2, SP3, SP4, SP5, SP6, SP7, SP8, SP9, SPAG8, SPAG9, SPATA24, SPDEF, SPDYA, SPEN, SPHK1, SPI1, SPIB, SPIC,
SPIDR, SPINK1, SPINK13, SPINK14, SPINK2, SPINK4, SPINK5, SPINK6, SPINK7, SPINK8, SPINK9, SPINT1, SPINT2, SPINT3, SPINT4, SPOCK1, SPOCK3, SPOPL, SPP2, SPRED1, SPRED2, SPRED3, SPRTN, SPRY1, SPRY2,
SPRY4, SPTBN4, SPZ1, SQSTM1, SRA1, SRC, SRCAP, SRCIN1, SREBF1, SREBF2, SRF, SRFBP1, SRP9, SRPK1, SRPK2, SRPRA, SRPRB, SRRM4, SRRT, SRSF1, SRSF10, SRSF12, SRSF2, SRSF4, SRSF6,
SRSF7, SRSF9, SRY, SS18, SS18L1, SSBP2, SSBP3, SSH1, SSPOP, SSR1, SSRP1, SSTR4, SSU72, SSX1, SSX3, SSX5, SSX7, ST13, ST18, STAG2, STAR, STAT1, STAT2, STAT3, STAT4,
STAT5A, STAT5B, STAT6, STIL, STING1, STK11, STK16, STK3, STK36, STK38, STK4, STN1, STOML2, STRA13, STRADA, STRADB, STRAP, STRN3, STUB1, STX5, SUB1, SUDS3, SUFU, SUMO1, SUMO2,
SUMO3, SUPT16H, SUPT20H, SUPT20HL2, SUPT3H, SUPT4H1, SUPT5H, SUPT6H, SUPT7L, SUPV3L1, SUSD4, SUV39H1, SUV39H2, SUZ12, SVBP, SVIP, SYK, SYMPK, SYNCRIP, SYVN1, TAAR1, TAAR2, TAAR5, TAAR6, TAAR8,
TAB1, TAB2, TAB3, TACO1, TACR3, TADA1, TADA2A, TADA2B, TADA3, TAF1, TAF10, TAF11, TAF12, TAF13, TAF15, TAF1A, TAF1B, TAF1C, TAF1D, TAF1L, TAF2, TAF3, TAF4, TAF4B, TAF5,
TAF5L, TAF6, TAF6L, TAF7, TAF7L, TAF8, TAF9, TAF9B, TAGLN3, TAL1, TAL2, TAOK1, TAOK2, TAOK3, TARBP1, TARBP2, TARDBP, TASP1, TATDN2, TAX1BP1, TBC1D10A, TBC1D7, TBK1, TBL1X, TBL1XR1,
TBL1Y, TBP, TBPL1, TBPL2, TBR1, TBX1, TBX10, TBX15, TBX18, TBX19, TBX2, TBX20, TBX21, TBX22, TBX3, TBX4, TBX5, TBX6, TBXT, TCEA1, TCEA2, TCEA3, TCEAL1, TCEAL2, TCEAL3,
TCEAL4, TCEAL5, TCEAL7, TCEAL8, TCEANC, TCERG1, TCF12, TCF15, TCF19, TCF20, TCF21, TCF24, TCF25, TCF3, TCF4, TCF7, TCF7L1, TCF7L2, TCFL5, TCP10L, TDG, TDP2, TDRD3, TEAD1, TEAD2,
TEAD3, TEAD4, TEF, TEFM, TEK, TENM1, TERF1, TERF2, TERF2IP, TERT, TESC, TET1, TET2, TET3, TEX14, TEX15, TFAM, TFAP2A, TFAP2B, TFAP2C, TFAP2D, TFAP2E, TFAP4, TFB1M, TFB2M,
TFCP2, TFCP2L1, TFDP1, TFDP2, TFDP3, TFE3, TFEB, TFEC, TFIP11, TFPI, TFPI2, TFPT, TGFA, TGFB1, TGFB1I1, TGFB2, TGFB3, TGFBR1, TGFBR2, TGFBR3, TGFBRAP1, TGIF1, TGIF2LX, TGIF2LY, TGS1,
THAP1, THAP11, THAP7, THBS1, THBS4, THOC1, THOC5, THPO, THRA, THRAP3, THRB, THRSP, THY1, TIA1, TIAL1, TICAM1, TICRR, TIMELESS, TIMP1, TIMP2, TIMP3, TIMP4, TINF2, TIPARP, TIPIN,
TIRAP, TLE1, TLE2, TLE3, TLE4, TLE5, TLE6, TLK2, TLN1, TLR1, TLR2, TLR3, TLR4, TLR6, TLR7, TLR8, TLR9, TLX1, TLX2, TLX3, TM6SF2, TMBIM6, TMED10, TMEM100, TMEM102,
TMEM161A, TMEM229A, TMEM59, TMF1, TMPO, TNF, TNFAIP1, TNFAIP3, TNFAIP8, TNFRSF10A, TNFRSF10B, TNFRSF11A, TNFRSF13C, TNFRSF14, TNFRSF1A, TNFRSF1B, TNFRSF4, TNFRSF8, TNFSF10, TNFSF11, TNFSF13, TNFSF14, TNFSF15, TNFSF18, TNFSF4,
TNFSF8, TNIK, TNIP1, TNIP2, TNK2, TNKS, TNKS2, TNNI2, TNP1, TNRC18, TNRC6A, TNRC6B, TNRC6C, TNXB, TOB1, TOLLIP, TOM1L1, TONSL, TOP2A, TOPORS, TOX, TOX2, TOX3, TOX4, TP53,
TP53BP1, TP53INP1, TP53INP2, TP63, TP73, TPD52L1, TPP1, TPR, TPX2, TRA2B, TRADD, TRAF1, TRAF2, TRAF3, TRAF4, TRAF5, TRAF6, TRAF7, TRAK1, TRAK2, TRAP1, TRAPPC2, TREM2, TRERF1, TRIAP1,
TRIB1, TRIB2, TRIB3, TRIM11, TRIM13, TRIM14, TRIM15, TRIM16, TRIM21, TRIM22, TRIM24, TRIM25, TRIM26, TRIM27, TRIM28, TRIM29, TRIM31, TRIM32, TRIM33, TRIM34, TRIM37, TRIM38, TRIM39, TRIM40, TRIM5,
TRIM52, TRIM62, TRIM67, TRIM71, TRIM8, TRIP11, TRIP12, TRIP13, TRIP4, TRIP6, TRMT6, TRNAU1AP, TRNP1, TRPS1, TRPT1, TRRAP, TSC1, TSC2, TSC22D1, TSC22D2, TSC22D3, TSC22D4, TSFM, TSG101, TSHR,
TSHZ1, TSHZ2, TSHZ3, TSPO, TSPYL2, TSPYL5, TSSK4, TTC21B, TTC5, TTF1, TTF2, TTK, TTN, TULP3, TULP4, TUT4, TWF1, TWIST1, TWIST2, TWSG1, TXK, TXLNG, TXN, TXNIP, TYMS,
TYSND1, U2AF2, UACA, UBA52, UBASH3B, UBB, UBC, UBE2B, UBE2C, UBE2D1, UBE2D2, UBE2D3, UBE2E1, UBE2I, UBE2K, UBE2L3, UBE2N, UBE2S, UBE2V2, UBE3A, UBN1, UBN2, UBP1, UBQLN1, UBQLN4,
UBR2, UBR5, UBTF, UBXN1, UBXN2A, UCHL1, UCHL5, UCN, UCP1, UFL1, UGT1A1, UGT1A8, UHMK1, UHRF1, UIMC1, UMODL1, UNC119, UNCX, UPF1, UPF3A, UPF3B, UQCC1, UQCC2, URI1, USF1,
USF2, USP1, USP10, USP11, USP13, USP14, USP15, USP16, USP17L10, USP17L11, USP17L12, USP17L13, USP17L17, USP17L18, USP17L19, USP17L2, USP17L20, USP17L21, USP17L22, USP17L5, USP18, USP19, USP2, USP20, USP21,
USP22, USP24, USP25, USP26, USP28, USP29, USP3, USP30, USP31, USP32, USP33, USP34, USP35, USP36, USP37, USP38, USP4, USP40, USP42, USP43, USP44, USP45, USP47, USP48, USP49,
USP5, USP51, USP6, USP7, USP8, USP9X, USP9Y, UTF1, UTP15, UTP4, UXT, VAC14, VANGL2, VAPB, VARS1, VARS2, VAV1, VAV2, VAV3, VAX1, VAX2, VCP, VDR, VEGFA, VEGFC,
VENTX, VEZF1, VGLL1, VGLL2, VGLL3, VGLL4, VHL, VIL1, VIP, VIPAS39, VIPR2, VLDLR, VOPP1, VPS25, VPS28, VPS36, VPS72, VSIR, VSX1, VSX2, VTN, WAC, WAPL, WASL, WBP2,
WDR48, WDR5, WDR77, WDTC1, WEE2, WFDC1, WFDC10A, WFDC10B, WFDC12, WFDC13, WFDC2, WFDC3, WFDC5, WFDC8, WFIKKN1, WFIKKN2, WFS1, WIPI1, WIZ, WNK1, WNK3, WNT1, WNT10B, WNT11, WNT2,
WNT3A, WNT4, WNT5A, WNT6, WNT7A, WNT7B, WNT8A, WNT9A, WNT9B, WRAP53, WRNIP1, WT1, WTAP, WTIP, WWC1, WWC2, WWC3, WWOX, WWP1, WWP2, WWTR1, XBP1, XCL1, XDH, XIAP,
XPO1, XRCC5, XRCC6, XRN2, YAF2, YAP1, YBX1, YBX2, YBX3, YEATS2, YEATS4, YIF1A, YLPM1, YWHAB, YWHAE, YWHAG, YWHAH, YWHAQ, YY1, YY1AP1, YY2, ZBED3, ZBED6, ZBTB1, ZBTB10,
ZBTB11, ZBTB12, ZBTB14, ZBTB16, ZBTB17, ZBTB18, ZBTB2, ZBTB20, ZBTB21, ZBTB22, ZBTB24, ZBTB25, ZBTB26, ZBTB3, ZBTB32, ZBTB33, ZBTB34, ZBTB35, ZBTB37, ZBTB38, ZBTB39, ZBTB4, ZBTB40, ZBTB41, ZBTB42,
ZBTB43, ZBTB44, ZBTB45, ZBTB46, ZBTB47, ZBTB48, ZBTB49, ZBTB5, ZBTB6, ZBTB7A, ZBTB7B, ZBTB8A, ZBTB8B, ZBTB9, ZC3H12A, ZC3H14, ZC3H8, ZC3HAV1, ZCCHC12, ZEB1, ZEB2, ZER1, ZFAND2A, ZFAT, ZFHX2,
ZFHX3, ZFHX4, ZFP1, ZFP14, ZFP2, ZFP28, ZFP3, ZFP30, ZFP36, ZFP36L1, ZFP36L2, ZFP37, ZFP41, ZFP42, ZFP57, ZFP62, ZFP64, ZFP69, ZFP69B, ZFP82, ZFP90, ZFP91, ZFP92, ZFPL1, ZFPM1,
ZFPM2, ZFX, ZFY, ZFYVE16, ZFYVE28, ZGLP1, ZGPAT, ZHX1, ZHX2, ZHX3, ZIC1, ZIC2, ZIC3, ZIC5, ZIK1, ZIM2, ZIM3, ZKSCAN1, ZKSCAN2, ZKSCAN3, ZKSCAN4, ZKSCAN5, ZKSCAN7, ZKSCAN8, ZMIZ1,
ZMIZ2, ZMYM2, ZMYND11, ZMYND15, ZMYND8, ZNF10, ZNF100, ZNF101, ZNF107, ZNF112, ZNF114, ZNF117, ZNF12, ZNF121, ZNF124, ZNF132, ZNF133, ZNF134, ZNF135, ZNF136, ZNF138, ZNF14, ZNF140, ZNF141, ZNF142,
ZNF143, ZNF146, ZNF148, ZNF154, ZNF155, ZNF157, ZNF16, ZNF160, ZNF165, ZNF169, ZNF17, ZNF174, ZNF175, ZNF18, ZNF180, ZNF181, ZNF182, ZNF184, ZNF189, ZNF19, ZNF195, ZNF197, ZNF2, ZNF20, ZNF200,
ZNF202, ZNF205, ZNF207, ZNF208, ZNF211, ZNF212, ZNF213, ZNF214, ZNF215, ZNF217, ZNF219, ZNF22, ZNF221, ZNF222, ZNF223, ZNF224, ZNF225, ZNF226, ZNF227, ZNF229, ZNF23, ZNF230, ZNF232, ZNF233, ZNF234,
ZNF235, ZNF236, ZNF239, ZNF24, ZNF248, ZNF25, ZNF250, ZNF251, ZNF253, ZNF254, ZNF256, ZNF257, ZNF26, ZNF260, ZNF263, ZNF264, ZNF266, ZNF267, ZNF268, ZNF273, ZNF274, ZNF275, ZNF276, ZNF277, ZNF28,
ZNF280A, ZNF280B, ZNF280C, ZNF280D, ZNF281, ZNF282, ZNF283, ZNF284, ZNF285, ZNF286A, ZNF286B, ZNF287, ZNF292, ZNF296, ZNF3, ZNF30, ZNF300, ZNF302, ZNF304, ZNF311, ZNF316, ZNF317, ZNF318, ZNF319, ZNF32,
ZNF320, ZNF322, ZNF324, ZNF324B, ZNF326, ZNF329, ZNF331, ZNF333, ZNF334, ZNF335, ZNF337, ZNF33A, ZNF33B, ZNF34, ZNF341, ZNF343, ZNF345, ZNF347, ZNF35, ZNF350, ZNF354A, ZNF354B, ZNF354C, ZNF358, ZNF362,
ZNF366, ZNF367, ZNF37A, ZNF382, ZNF383, ZNF384, ZNF385A, ZNF391, ZNF394, ZNF395, ZNF396, ZNF397, ZNF398, ZNF404, ZNF407, ZNF408, ZNF41, ZNF410, ZNF414, ZNF415, ZNF416, ZNF417, ZNF418, ZNF419, ZNF420,
ZNF423, ZNF425, ZNF426, ZNF429, ZNF43, ZNF430, ZNF431, ZNF432, ZNF433, ZNF436, ZNF438, ZNF439, ZNF44, ZNF440, ZNF441, ZNF442, ZNF443, ZNF444, ZNF445, ZNF446, ZNF449, ZNF45, ZNF451, ZNF454, ZNF460,
ZNF461, ZNF462, ZNF467, ZNF468, ZNF469, ZNF470, ZNF471, ZNF473, ZNF479, ZNF48, ZNF480, ZNF483, ZNF484, ZNF485, ZNF486, ZNF488, ZNF490, ZNF491, ZNF492, ZNF493, ZNF496, ZNF497, ZNF500, ZNF501, ZNF502,
ZNF503, ZNF506, ZNF507, ZNF510, ZNF511, ZNF512, ZNF512B, ZNF513, ZNF514, ZNF516, ZNF517, ZNF518A, ZNF518B, ZNF519, ZNF521, ZNF524, ZNF526, ZNF527, ZNF528, ZNF529, ZNF530, ZNF532, ZNF534, ZNF536, ZNF540,
ZNF541, ZNF543, ZNF544, ZNF546, ZNF547, ZNF548, ZNF549, ZNF550, ZNF551, ZNF552, ZNF554, ZNF555, ZNF556, ZNF557, ZNF558, ZNF559, ZNF560, ZNF561, ZNF562, ZNF563, ZNF564, ZNF565, ZNF566, ZNF567, ZNF568,
ZNF569, ZNF57, ZNF570, ZNF571, ZNF572, ZNF573, ZNF574, ZNF575, ZNF576, ZNF577, ZNF578, ZNF579, ZNF580, ZNF581, ZNF582, ZNF583, ZNF584, ZNF585A, ZNF585B, ZNF586, ZNF587, ZNF587B, ZNF589, ZNF592, ZNF593,
ZNF594, ZNF596, ZNF597, ZNF599, ZNF600, ZNF605, ZNF606, ZNF607, ZNF610, ZNF611, ZNF613, ZNF614, ZNF615, ZNF616, ZNF618, ZNF619, ZNF620, ZNF621, ZNF623, ZNF624, ZNF625, ZNF626, ZNF627, ZNF628, ZNF629,
ZNF630, ZNF638, ZNF639, ZNF641, ZNF644, ZNF646, ZNF648, ZNF649, ZNF652, ZNF653, ZNF654, ZNF655, ZNF658, ZNF660, ZNF662, ZNF664, ZNF665, ZNF667, ZNF668, ZNF669, ZNF670, ZNF671, ZNF672, ZNF674, ZNF675,
ZNF676, ZNF677, ZNF679, ZNF680, ZNF681, ZNF682, ZNF683, ZNF684, ZNF687, ZNF688, ZNF689, ZNF69, ZNF692, ZNF695, ZNF696, ZNF697, ZNF699, ZNF7, ZNF70, ZNF700, ZNF701, ZNF703, ZNF705A, ZNF705D, ZNF705G,
ZNF707, ZNF708, ZNF709, ZNF71, ZNF710, ZNF711, ZNF713, ZNF714, ZNF716, ZNF718, ZNF721, ZNF726, ZNF727, ZNF728, ZNF729, ZNF730, ZNF732, ZNF735, ZNF736, ZNF737, ZNF74, ZNF740, ZNF746, ZNF747, ZNF749,
ZNF750, ZNF75A, ZNF75D, ZNF76, ZNF761, ZNF763, ZNF764, ZNF765, ZNF766, ZNF768, ZNF77, ZNF770, ZNF771, ZNF772, ZNF773, ZNF774, ZNF775, ZNF776, ZNF777, ZNF778, ZNF780A, ZNF780B, ZNF781, ZNF782, ZNF784,
ZNF785, ZNF786, ZNF787, ZNF789, ZNF79, ZNF790, ZNF791, ZNF792, ZNF793, ZNF799, ZNF8, ZNF80, ZNF800, ZNF805, ZNF808, ZNF81, ZNF812P, ZNF813, ZNF814, ZNF816, ZNF821, ZNF823, ZNF827, ZNF829, ZNF83,
ZNF835, ZNF836, ZNF837, ZNF84, ZNF841, ZNF844, ZNF845, ZNF846, ZNF85, ZNF850, ZNF860, ZNF862, ZNF865, ZNF875, ZNF878, ZNF879, ZNF880, ZNF883, ZNF891, ZNF90, ZNF91, ZNF92, ZNF93, ZNF98, ZNF99,
ZNHIT1, ZNHIT3, ZP3, ZP4, ZPR1, ZRANB2, ZRANB3, ZSCAN1, ZSCAN10, ZSCAN16, ZSCAN18, ZSCAN2, ZSCAN20, ZSCAN21, ZSCAN22, ZSCAN23, ZSCAN25, ZSCAN26, ZSCAN29, ZSCAN30, ZSCAN31, ZSCAN32, ZSCAN4, ZSCAN5A, ZSCAN5B,
ZSCAN9, ZXDA, ZXDB, ZXDC, ZZZ3

Link: http://amigo.geneontology.org/amigo/term/GO:0080090
